Kinase: GRK5 (G protein-coupled receptor kinase 5)
Organism: Homo sapiens
Source: KEA3, HIPPIE library
Content: binding partners from HIPPIE

Interacting proteins (187):
ABCF1, ABI3BP, ACIN1, ADRB2, ADRB3, AFF4, AGTR1, AKT2, ALYREF, ANKFY1, AP2A1, AP2A2, AP3B1, AP3D1, AP3M1, AP3M2, ARF1, ARF4, ARRB1, AVPR1A, AVPR1B, AVPR2, BAZ1A, BCLAF1, BCR,
BDKRB2, BMS1, C1QBP, CABP1, CALR, CAND2, CAV1, CCR1, CCR10, CCR2, CCR3, CCR4, CCR7, CCR8, CCR9, CDC37, CFL1, CHRM2, CKAP5, CLIC1, COPS4, COPS7A, CSN2, CTDP1, CUL4A,
CUL4B, CWC22, CX3CR1, CXCR4, CXCR6, DAXX, DCAF5, DDB1, DDB2, DDX21, DHX15, DHX30, DHX9, DLGAP2, DLST, DOCK4, EEF1A1, EEF2, EFTUD2, EIF2S3, EIF3A, EIF4A3, F2R, FAM120A, FMNL2,
FRYL, GEMIN4, GINS4, GIT1, GLG1, GNA15, GOT1L1, GRK5, GRK6, GRWD1, GYS1, HADHB, HDAC6, HNRNPU, HSP90AA1, HSP90AB1, HSPA4, ILF3, JUP, KANK1, KANK2, KCMF1, KCTD5, KPNB1, LARP1,
LRPPRC, LYAR, LYZ, MADD, MAEA, MAP4, MAT2A, MMS19, MOV10, MRPS27, MYBBP1A, MYCN, MYH10, MYH9, MYO1C, MYO9B, NAF1, NAT10, NCBP1, NFIB, NFKBIA, NOLC1, NR2F1, NUCLEOLIN, NXF1,
OLA1, OTUD4, OXTR, PICALM, PIP, PIP4K2A, PNN, PNPLA6, PPFIBP1, PPIG, PPP2R2A, PPP6R3, PRKDC, PSMC1, PSMC2, PSMC6, PSMD11, PSMD2, RAB11FIP5, RANBP9, RBMS1, RBX1, RCVRN, RHO, RPL3,
RPL4, SAP18, SIN3A, SKP1, SMARCA1, SNCA, SNCB, SNCG, SPIN1, SPIN3, SPTBN1, SRPK1, SRRM1, SRRM2, SRSF1, STK38, TAB1, TACR1, TBL2, TBXA2R, TCOF1, TIPE1, TOR4A, TUFM, U2SURP,
UBE2O, UBTF, USP15, USP47, USP9X, WDR12, WDR82, XRCC5, YWHAB, YWHAG, YWHAQ, YWHAZ
